# humerus cartilage condensation

Organism: Mus musculus
Source: Alliance of Genome Resources curated wild-type expression
Aspect: anatomical structure

Genes expressed here (136):
- Ptprz1 (protein tyrosine phosphatase receptor type Z, polypeptide 1): (TS22, RT-PCR) PMID:16829211
- Spp1 (secreted phosphoprotein 1): (TS22, RT-PCR) PMID:16829211; (TS22, RNA in situ) PMID:10072783; 1 more
- Gpx3 (glutathione peroxidase 3): (TS22, RT-PCR) PMID:16829211
- Papss2 (3'-phosphoadenosine 5'-phosphosulfate synthase 2): (TS21, RNA in situ) PMID:17436279
- Prkg2 (protein kinase, cGMP-dependent, type II): (TS22, RT-PCR) PMID:16829211
- Acp5 (acid phosphatase 5, tartrate resistant): (TS22, RT-PCR) PMID:16829211
- Rpl39l (ribosomal protein L39-like): (TS22, RT-PCR) PMID:16829211
- Ano1 (anoctamin 1, calcium activated chloride channel): (TS22, RT-PCR) PMID:16829211
- Pde11a (phosphodiesterase 11A): (TS22, RNA in situ) PMID:40440101
- Hoxd9 (homeobox D9): (TS22, RNA in situ) PMID:2569970
- Dkk1 (dickkopf WNT signaling pathway inhibitor 1): (TS22, RT-PCR) PMID:16829211
- Bmp6 (bone morphogenetic protein 6): (TS21, RNA in situ) PMID:18380899
- Gpc1 (glypican 1): (TS22, RT-PCR) PMID:16829211
- Col1a1 (collagen, type I, alpha 1): (TS22, RNA in situ) PMID:10072783; (TS22, RNA in situ) PMID:9286593; 2 more
- Col10a1 (collagen, type X, alpha 1): (TS22, immunohistochemistry) PMID:27325675; (TS21, RNA in situ) PMID:10465785; 12 more
- Nrp2 (neuropilin 2): (TS22, RT-PCR) PMID:16829211
- Wnt5a (WNT family member 5A): (TS22, RT-PCR) PMID:16829211; (TS21, RNA in situ) PMID:12538525
- Gsn (gelsolin): (TS22, RT-PCR) PMID:16829211
- Cdh2 (cadherin 2): (TS22, RT-PCR) PMID:16829211
- Fgf18 (fibroblast growth factor 18): (TS22, RNA in situ) PMID:19217897; (TS22, RT-PCR) PMID:19217897
- Pkdcc (protein kinase domain containing, cytoplasmic): (TS21, knock-in reporter) PMID:19465597; (TS22, knock-in reporter) PMID:19465597
- Ca3 (carbonic anhydrase 3): (TS22, RT-PCR) PMID:16829211
- Pth1r (parathyroid hormone 1 receptor): (TS22, RNA in situ) PMID:19906842; (TS22, RT-PCR) PMID:16829211
- S100a4 (S100 calcium binding protein A4): (TS22, RT-PCR) PMID:16829211
- Pltp (phospholipid transfer protein): (TS22, RT-PCR) PMID:16829211
- Tff3 (trefoil factor 3, intestinal): (TS22, immunohistochemistry) PMID:22818426
- Cmklr1 (chemerin chemokine-like receptor 1): (TS21, RNA in situ) PMID:9144535
- Ccl9 (C-C motif chemokine ligand 9): (TS22, RT-PCR) PMID:16829211
- Lgals3 (lectin, galactose binding, soluble 3): (TS22, RNA in situ) PMID:7655085
- Fgfr2 (fibroblast growth factor receptor 2): (TS22, RNA in situ) PMID:8393815
- Atp6v0d2 (ATPase, H+ transporting, lysosomal V0 subunit D2): (TS22, RT-PCR) PMID:16829211
- Capg (capping actin protein, gelsolin like): (TS22, RT-PCR) PMID:16829211
- Igf1 (insulin-like growth factor 1): (TS22, RNA in situ) PMID:17229811
- Col2a1 (collagen, type II, alpha 1): (TS22, immunohistochemistry) PMID:27325675; (TS21, RNA in situ) PMID:18380899; 11 more
- Zfp445 (zinc finger protein 445): (TS22, RNA in situ) PMID:19815519
- Phex (phosphate regulating endopeptidase homolog, X-linked): (TS22, RT-PCR) PMID:16829211
- Bmp5 (bone morphogenetic protein 5): (TS21, RNA in situ) PMID:18380899
- Parm1 (prostate androgen-regulated mucin-like protein 1): (TS22, RNA in situ) PMID:40440101
- Mmp9 (matrix metallopeptidase 9): (TS22, RT-PCR) PMID:16829211
- Thy1 (thymus cell antigen 1, theta): (TS22, RT-PCR) PMID:16829211
- Gnai1 (G protein subunit alpha i1): (TS22, RT-PCR) PMID:16829211
- Mef2c (myocyte enhancer factor 2C): (TS22, RT-PCR) PMID:16829211
- Smpd3 (sphingomyelin phosphodiesterase 3, neutral): (TS22, RT-PCR) PMID:16829211
- Sox9 (SRY (sex determining region Y)-box 9): (TS22, RNA in situ) PMID:17481601; (TS22, RNA in situ) PMID:19815519; 2 more
- Hpgd (hydroxyprostaglandin dehydrogenase 15 (NAD)): (TS22, RT-PCR) PMID:16829211
- Pawr (pro-apoptotic WT1 regulator): (TS22, RT-PCR) PMID:16829211
- Fbln2 (fibulin 2): (TS22, RNA in situ) PMID:8850569
- Prrx1 (paired related homeobox 1): (TS22, immunohistochemistry) PMID:11747080
- Ccn1 (cellular communication network factor 1): (TS21, immunohistochemistry) PMID:9441684
- P3h1 (prolyl 3-hydroxylase 1): (TS21, RNA in situ) PMID:18798549
- Hoxa10 (homeobox A10): (TS21, RNA in situ) PMID:8625796
- Cgref1 (cell growth regulator with EF hand domain 1): (TS22, RT-PCR) PMID:16829211
- Pcolce2 (procollagen C-endopeptidase enhancer 2): (TS22, RT-PCR) PMID:16829211
- Anxa1 (annexin A1): (TS22, RT-PCR) PMID:16829211
- Prr5l (proline rich 5 like): (TS22, RT-PCR) PMID:16829211
- Flnb (filamin, beta): (TS21, knock-in reporter) PMID:17635842; (TS22, knock-in reporter) PMID:17635842
- Cdo1 (cysteine dioxygenase 1, cytosolic): (TS22, RT-PCR) PMID:16829211
- Gli3 (GLI-Kruppel family member GLI3): (TS21, RNA in situ) PMID:1289066
- Noa1 (nitric oxide associated 1): (TS22, RNA in situ) PMID:16380119
- Pcsk6 (proprotein convertase subtilisin/kexin type 6): (TS22, RT-PCR) PMID:16829211
- Dlx5 (distal-less homeobox 5): (TS22, RT-PCR) PMID:16829211; (TS22, RNA in situ) PMID:12895028
- Cnpy4 (canopy FGF signaling regulator 4): (TS22, RNA in situ) PMID:35504891
- Runx2 (runt related transcription factor 2): (TS21, immunohistochemistry) PMID:12086466; (TS21, knock-in reporter) PMID:10072783; 5 more
- Runx3 (runt related transcription factor 3): (TS21, RNA in situ) PMID:17481601; (TS22, RNA in situ) PMID:11969258
- Serinc5 (serine incorporator 5): (TS22, RT-PCR) PMID:16829211
- Npnt (nephronectin): (TS22, RT-PCR) PMID:16829211
- Sp7 (Sp7 transcription factor 7): (TS22, knock-in reporter) PMID:11792318
- Tgfbr1 (transforming growth factor, beta receptor I): (TS22, RNA in situ) PMID:15963767
- Ibsp (integrin binding sialoprotein): (TS22, RT-PCR) PMID:16829211
- Esr1 (estrogen receptor 1 (alpha)): (TS22, immunohistochemistry) PMID:18513276
- Rasa3 (RAS p21 protein activator 3): (TS22, RT-PCR) PMID:16829211
- Ptpn13 (protein tyrosine phosphatase, non-receptor type 13): (TS22, RT-PCR) PMID:16829211
- Aspn (asporin): (TS21, RNA in situ) PMID:11152695
- Vdr (vitamin D (1,25-dihydroxyvitamin D3) receptor): (TS22, RT-PCR) PMID:16829211
- Pde8a (phosphodiesterase 8A): (TS22, RT-PCR) PMID:16829211
- Glg1 (golgi apparatus protein 1): (TS22, immunohistochemistry) PMID:20023171
- Rarg (retinoic acid receptor, gamma): (TS22, RNA in situ) PMID:2161730; (TS22, RNA in situ) PMID:2556642
- Sparc (secreted acidic cysteine rich glycoprotein): (TS22, RNA in situ) PMID:3339096
- Ctsk (cathepsin K): (TS22, RT-PCR) PMID:16829211
- Shox2 (SHOX homeobox 2): (TS22, RNA in situ) PMID:17481601; (TS21, RNA in situ) PMID:17481601
- Runx1 (runt related transcription factor 1): (TS22, knock-in reporter) PMID:11731260
- Mmp13 (matrix metallopeptidase 13): (TS22, RNA in situ) PMID:7669731; (TS22, RT-PCR) PMID:16829211
- Hck (Hck proto-oncogene, Src family tyrosine kinase): (TS22, RT-PCR) PMID:16829211
- Sema3a (sema domain, immunoglobulin domain (Ig), short basic domain, secreted, (semaphorin) 3A): (TS21, knock-in reporter) PMID:9331345
- Frzb (frizzled-related protein): (TS21, RNA in situ) PMID:9671940
- Apcdd1 (adenomatosis polyposis coli down-regulated 1): (TS22, RT-PCR) PMID:16829211
- Rhox8 (reproductive homeobox 8): (TS22, RNA in situ) PMID:40440101
- Cnn2 (calponin 2): (TS22, RT-PCR) PMID:16829211
- Bmp3 (bone morphogenetic protein 3): (TS22, RNA in situ) PMID:10465785
- Snx10 (sorting nexin 10): (TS22, RT-PCR) PMID:16829211
- Gas2 (growth arrest specific 2): (TS22, immunohistochemistry) PMID:10049561; (TS21, immunohistochemistry) PMID:10049561
- Fancc (Fanconi anemia, complementation group C): (TS21, RNA in situ) PMID:8789444
- Tgfbi (transforming growth factor, beta induced): (TS21, RNA in situ) PMID:12963107
- Musk (muscle, skeletal, receptor tyrosine kinase): (TS22, RNA in situ) PMID:7624144
- Epha3 (Eph receptor A3): (TS22, RT-PCR) PMID:16829211
- Timp2 (tissue inhibitor of metalloproteinase 2): (TS22, RNA in situ) PMID:11165481
- Acan (aggrecan): (TS22, immunohistochemistry) PMID:27325675
- Col11a2 (collagen, type XI, alpha 2): (TS21, RNA in situ) PMID:19097194; (TS22, RNA in situ) PMID:19097194
- Epha2 (Eph receptor A2): (TS22, immunohistochemistry) PMID:8183555
- Sox5 (SRY (sex determining region Y)-box 5): (TS22, RNA in situ) PMID:19815519
- Gli1 (GLI-Kruppel family member GLI1): (TS22, RNA in situ) PMID:19906842
- Ttll3 (tubulin tyrosine ligase-like family, member 3): (TS22, RNA in situ) PMID:40440101
- Chst1 (carbohydrate sulfotransferase 1): (TS22, RT-PCR) PMID:16829211
- Ihh (Indian hedgehog): (TS21, RNA in situ) PMID:10465785; (TS21, RNA in situ) PMID:10495271; 10 more
- Bmp2 (bone morphogenetic protein 2): (TS21, RNA in situ) PMID:18380899
- Klf4 (Kruppel-like transcription factor 4 (gut)): (TS22, immunohistochemistry) PMID:28856432
- Ofcc1 (orofacial cleft 1 candidate 1): (TS22, RNA in situ) PMID:19766735
- Stk17b (serine/threonine kinase 17b (apoptosis-inducing)): (TS22, RT-PCR) PMID:16829211
- Lox (lysyl oxidase): (TS22, RT-PCR) PMID:16829211
- Egr1 (early growth response 1): (TS22, RNA in situ) PMID:2351070
- Xbp1 (X-box binding protein 1): (TS21, RNA in situ) PMID:7693055
- Tgfb1 (transforming growth factor, beta 1): (TS22, RT-PCR) PMID:16829211
- Irx3 (Iroquois related homeobox 3): (TS22, RT-PCR) PMID:16829211
- Fbln1 (fibulin 1): (TS22, RNA in situ) PMID:8850569
- Slc13a5 (solute carrier family 13 (sodium-dependent citrate transporter), member 5): (TS22, RT-PCR) PMID:16829211
- Scd1 (stearoyl-Coenzyme A desaturase 1): (TS22, RT-PCR) PMID:16829211
- Ddit4l (DNA-damage-inducible transcript 4-like): (TS22, RT-PCR) PMID:16829211
- Sox6 (SRY (sex determining region Y)-box 6): (TS22, RNA in situ) PMID:19815519
- Sned1 (sushi, nidogen and EGF-like domains 1): (TS21, knock-in reporter) PMID:33012048
- Atf4 (activating transcription factor 4): (TS22, immunohistochemistry) PMID:19906842
- Ptch1 (patched 1): (TS22, RT-PCR) PMID:16829211; (TS22, RNA in situ) PMID:12895028; 1 more
- Dlk1 (delta like non-canonical Notch ligand 1): (TS22, immunohistochemistry) PMID:20023171
- Satb2 (special AT-rich sequence binding protein 2): (TS22, RT-PCR) PMID:16829211
- Cpxm1 (carboxypeptidase X, M14 family member 1): (TS21, RNA in situ) PMID:10073577
- Slk (STE20-like kinase): (TS22, knock-in reporter) PMID:24868594
- Rpl10 (ribosomal protein L10): (TS22, immunohistochemistry) PMID:10234813
- Prom1 (prominin 1): (TS22, RNA in situ) PMID:40440101
- Twist1 (twist basic helix-loop-helix transcription factor 1): (TS22, RT-PCR) PMID:19217897; (TS22, RNA in situ) PMID:19217897
- Ltbp1 (latent transforming growth factor beta binding protein 1): (TS21, immunohistochemistry) PMID:9931372
- Dmp1 (dentin matrix protein 1): (TS22, RT-PCR) PMID:16829211
- Fabp3 (fatty acid binding protein 3, muscle and heart): (TS22, RT-PCR) PMID:16829211
- Alpl (alkaline phosphatase, liver/bone/kidney): (TS22, RT-PCR) PMID:16829211
- Tmem119 (transmembrane protein 119): (TS22, RT-PCR) PMID:16829211
- Cfh (complement component factor h): (TS22, RT-PCR) PMID:16829211
- Tcf7 (transcription factor 7, T cell specific): (TS22, RT-PCR) PMID:16829211
- Unc5b (unc-5 netrin receptor B): (TS22, RT-PCR) PMID:16829211

Identifier: EMAPA:17713
Parent terms: is a forelimb cartilage condensation; part of upper arm mesenchyme
